positive regulation of bile acid secretion (GO:0120189)
Homo sapiens, miEAA, GO Annotations indirect mature

microRNAs (16):
hsa-miR-1266-3p, hsa-miR-138-2-3p, hsa-miR-1538, hsa-miR-3074-5p, hsa-miR-33a-5p, hsa-miR-4307, hsa-miR-4433a-3p, hsa-miR-4433b-3p, hsa-miR-449b-3p, hsa-miR-4700-3p, hsa-miR-4745-3p, hsa-miR-6504-3p, hsa-miR-6720-3p, hsa-miR-6807-5p, hsa-miR-7151-3p, hsa-miR-7152-5p
